Organism: Homo sapiens
Source: Harmonizome dataset Phosphosite Textmining Biological Term Annotations
Set type: biological term
Association: protein-biological term associations by occurrence of biological term in abstracts of publications describing phosphosite on protein
Measurement: association by text-mining

Genes (510):
ACACA, ACP1, ADD1, ADRB2, AICDA, AIMP1, AKT1, AKT2, AKT3, ALOX5, AMPH, ANP32B, APP, AQP2, AQP5, AR, ARPP21, ATF1, ATF2, ATM, AURKA, BAD, BCHE, BCL10, BCL2,
BCL2L11, BCL6, BCR, BIRC5, BLNK, BTK, C3, C5AR2, CACNB1, CACNB2, CALD1, CAMK2A, CAMK2B, CAMK2D, CARD11, CARD9, CASP8, CASP9, CAV1, CAV2, CBL, CBLB, CCNB1, CCND1, CCR5,
CD163L1, CD19, CD1D, CD200R1, CD22, CD226, CD247, CD28, CD300A, CD300LB, CD300LF, CD3E, CD3G, CD4, CD40, CD44, CD5, CD6, CD74, CD79A, CD84, CDC25A, CDC25B, CDC37, CDC6,
CDCP1, CDK1, CDK2, CDKN1B, CEACAM3, CEBPB, CETN2, CFL1, CHEK1, CHEK2, CHRNB1, CHRND, CHUK, CIITA, CKAP2, CNN1, COL1A1, COL4A3, CORO1A, CPEB1, CREB1, CRK, CRKL, CSF1R, CSF2RB,
CSF3R, CSK, CSNK1A1, CSNK2A1, CTLA4, CTNNB1, CTNND1, CTPS1, CTTN, CXCR4, CYLD, DAB1, DAPP1, DBNL, DCK, DCLRE1C, DEF6, DGKA, DNM1, DNM2, DOCK1, DPYSL2, DPYSL3, DSTN, DUSP3,
EEF1A1, EGFR, EIF2S1, EIF4B, EIF4E, EIF4EBP1, ELF1, ELK1, ELK3, ELK4, ENAH, EPOR, ERBB2, ERBB3, ESPL1, ESR1, ETS2, EXO1, EZR, F11R, F9, FADD, FBXL2, FBXO43, FCGR2A,
FCGR2B, FCGR2C, FCRL4, FCRL6, FLCN, FLNA, FLNC, FOS, FOXO1, FOXO3, FOXP3, FPR1, FSCN1, FXYD1, FYN, G3BP1, GAB2, GABBR1, GABBR2, GABRG2, GJA1, GLI3, GNG12, GRIA2, GRIA3,
GRIN1, GRIN2B, GRM5, GSK3A, GSK3B, GTF2I, H1-2, H1-5, H2AX, H2BC15, H2BC3, H3-3B, H3C1, HAVCR2, HCK, HCLS1, HELB, HEXIM1, HLA-A, HNRNPA1, HNRNPU, HSF1, HSH2D, IDO1, IFIH1,
IFNAR1, IGF1R, IKBKB, IKBKE, IL16, IL1R1, IL2RB, IL33R, IL4R, IL6ST, IL7R, ILF3, INSR, IRAK1, IRAK4, IRF3, IRF4, IRF5, IRF7, IRF8, IRS1, ITGA4, ITGB2, ITGB3, ITGB7,
ITPR1, JAK1, JAK2, JAK3, JUN, JUNB, JUND, KCNIP3, KCNK2, KDR, KIF11, KIR2DL1, KIR3DL1, KIT, KLF10, KLRC1, KLRF1, KRT18, KRT8, L1CAM, LAT, LAT2, LATS1, LCK, LCP1,
LCP2, LEPR, LIG1, LILRB2, LIME1, LLGL1, LMNA, LRP6, LRRK2, LY9, LY96, LYN, MAP2, MAP2K1, MAP2K2, MAP2K3, MAP2K4, MAP3K2, MAP3K3, MAP4K1, MAPK1, MAPK11, MAPK14, MAPK3, MAPK6,
MAPK8, MAPK9, MAPKAPK2, MAPKAPK5, MAPT, MARCKS, MARCKSL1, MBP, MCAM, MDM2, MEF2C, MET, MIF, MITF, MSN, MTOR, MUC1, MYBPC3, MYC, MYD88, MYH9, MYL12B, NCF1, NCF2, NDC80,
NDEL1, NEFL, NFATC1, NFATC2, NFATC4, NFKB1, NFKBIA, NLRC4, NME1, NME2, NOS3, NPHS1, NPM1, NR2F6, NRIP1, ODC1, OPRK1, OPRM1, OPTN, PAG1, PAK1, PAK2, PAK3, PAPOLA, PAX3,
PDE4A, PDE4B, PDE4C, PDE4D, PDE5A, PDE6G, PDE6H, PDGFRB, PECAM1, PFN1, PGR, PHB2, PIAS1, PIGR, PIK3AP1, PIK3R1, PIP5K1C, PKMYT1, PLA2G4A, PLCG1, PLCG2, PLD2, PLN, POLR2A, POU2AF1,
PPM1B, PPP1CA, PPP1R12A, PPP2CA, PRKAA1, PRKAR2B, PRKCD, PRKCE, PRKCI, PRKCQ, PRKCZ, PRKD1, PRKD2, PRKDC, PRL, PROM1, PTEN, PTK2, PTK2B, PTMA, PTPN22, PTPN6, PTPN7, PTPRA, PTPRE,
PXN, RAF1, RAP1GAP2, RAPGEF1, RASGRP1, RASGRP3, RB1, RCAN1, RDX, REL, RELA, RELB, RET, RGS18, RIGI, RIN1, RIOK2, RIPK2, RND3, RNF7, ROCK2, RPA2, RPH3A, RPS6, RPS6KA3,
RPS6KA4, RPS6KA5, RPS6KB1, RTN4, RUNX1, RUNX2, RYR2, S100A11, SDCBP, SFPQ, SH2B3, SHC1, SIRPA, SIT1, SKAP1, SLAMF1, SLC12A1, SLC12A2, SLC14A2, SLC9A3, SMAD5, SNAP23, SNAP25, SNCA, SNRNP70,
SOCS3, SORBS3, SP1, SPACA1, SPI1, SPN, SPTB, SPTBN1, SQSTM1, SRC, SREBF1, SREBF2, SRF, SSB, SSTR2, SSTR5, STARD10, STAT1, STAT2, STAT3, STAT4, STAT5A, STAT5B, STAT6, STING1,
STK11, STK17B, STMN1, STMN2, STOML2, STXBP3, SUN2, SYK, TAB1, TAB2, TAB3, TACSTD2, TARDBP, TAX1BP1, TBC1D1, TBK1, TBX21, TCF3, TGFBR1, TGFBR3, TGM2, TH, TIGIT, TLR3, TLR4,
TLR5, TNFRSF1A, TNIP1, TNK2, TNNI3, TNNT2, TOP2A, TP53, TRADD, TRAF3IP2, TRAF4, TRHR, TRIM28, TSC2, TSSK4, TTK, UBXN1, ULK1, VASP, VAV1, VCP, VIM, VRK1, WAS, WASL,
WIPF1, WNK1, XRCC4, XRCC5, XRCC6, YES1, ZAP70, ZBTB17, ZC3HAV1, ZFP36

Set: immunology
